# biotin transmembrane transporter activity

Organism: Rattus norvegicus
Source: Gene Ontology annotations
Aspect: molecular function
Evidence codes: IEA electronic annotation; ISO sequence orthology; ISS sequence or structural similarity

Enables the transfer of biotin from one side of a membrane to the other. Biotin is cis-tetrahydro-2-oxothieno(3,4-d)imidazoline-4-valeric acid; the (+) enantiomer is very widely distributed in cells and serves as a carrier in a number of enzymatic beta-carboxylation reactions.

Genes annotated directly (3):
- Abcg2 (ATP binding cassette subfamily G member 2): enables, ISS; ISO
- Slc5a6 (solute carrier family 5 member 6): enables, ISS; IEA; ISO
- Slc27a1 (solute carrier family 27 member 1): enables, ISO

Identifier: GO:0015225
Parent terms: is a monocarboxylic acid transmembrane transporter activity; is a vitamin transmembrane transporter activity; is a sulfur compound transmembrane transporter activity
